Gene set: 14990357-Table3
Species: Homo sapiens
Database: Harmonizome dataset GeneSigDB Published Gene Signatures
Study: PMID:14990357
Link: http://genesigdb.org/genesigdb/signaturedetail.jsp?signatureId=14990357-Table3
Set type: PubMedID
Association: gene-PubMedID associations by PubMedID of publication reporting gene signature
Measurement: association by data aggregation

Genes (58):
- ACKR5 (atypical chemokine receptor 5)
- AQP3 (aquaporin 3 (Gill blood group))
- AREG (amphiregulin)
- C1QB (complement C1q B chain)
- C1S (complement C1s)
- C4BPA (complement component 4 binding protein alpha)
- CCL2 (C-C motif chemokine ligand 2)
- CCNG1 (cyclin G1)
- CD14 (CD14 molecule)
- CDH5 (cadherin 5)
- CDKN1A (cyclin dependent kinase inhibitor 1A)
- COL3A1 (collagen type III alpha 1 chain)
- CRABP1 (cellular retinoic acid binding protein 1)
- CXCL1 (C-X-C motif chemokine ligand 1)
- CXCL2 (C-X-C motif chemokine ligand 2)
- CXCR4 (C-X-C motif chemokine receptor 4)
- EDN1 (endothelin 1)
- EGR1 (early growth response 1)
- EGR2 (early growth response 2)
- ESM1 (endothelial cell specific molecule 1)
- F3 (coagulation factor III, tissue factor)
- FGG (fibrinogen gamma chain)
- FOS (Fos proto-oncogene, AP-1 transcription factor subunit)
- FOSL1 (FOS like 1, AP-1 transcription factor subunit)
- G0S2 (G0/G1 switch 2)
- GDF15 (growth differentiation factor 15)
- GJA4 (gap junction protein alpha 4)
- GUCY1A1 (guanylate cyclase 1 soluble subunit alpha 1)
- HBEGF (heparin binding EGF like growth factor)
- HMOX1 (heme oxygenase 1)
- ICAM2 (intercellular adhesion molecule 2)
- IL1B (interleukin 1 beta)
- IL1R2 (interleukin 1 receptor type 2)
- IL6 (interleukin 6)
- JUNB (JunB proto-oncogene, AP-1 transcription factor subunit)
- KRT8 (keratin 8)
- LCN2 (lipocalin 2)
- LGALS3 (galectin 3)
- MGMT (O-6-methylguanine-DNA methyltransferase)
- MMP12 (matrix metallopeptidase 12)
- MT2A (metallothionein 2A)
- MYC (MYC proto-oncogene, bHLH transcription factor)
- NR2F1 (nuclear receptor subfamily 2 group F member 1)
- NR4A1 (nuclear receptor subfamily 4 group A member 1)
- NRGN (neurogranin)
- P2RY14 (purinergic receptor P2Y14)
- PCDHA6 (protocadherin alpha 6)
- PDE5A (phosphodiesterase 5A)
- PLAUR (plasminogen activator, urokinase receptor)
- S100A9 (S100 calcium binding protein A9)
- SERPINE1 (serpin family E member 1)
- SOX18 (SRY-box transcription factor 18)
- SOX7 (SRY-box transcription factor 7)
- TIE1 (tyrosine kinase with immunoglobulin like and EGF like domains 1)
- TIMP1 (TIMP metallopeptidase inhibitor 1)
- TPSAB1 (tryptase alpha/beta 1)
- WNT2 (Wnt family member 2)
- XDH (xanthine dehydrogenase)
